# YPEL1

Organism: Homo sapiens
Source: miEAA, NPInter mature

microRNAs (11):
- hsa-miR-2052
- hsa-miR-1297
- hsa-miR-1238-3p
- hsa-miR-2117
- hsa-miR-3176
- hsa-miR-26a-2-3p
- hsa-miR-26b-3p
- hsa-miR-3132
- hsa-miR-4465
- hsa-miR-641
- hsa-miR-130b-3p
